Organism: Gallus gallus
Source: Gene Ontology annotations
Aspect: biological process
Evidence codes: IEA electronic annotation

Genes annotated directly (1):
- NOTCH1 (notch 1): involved in, IEA

Further genes annotated to more specific terms (2):
RBPJ, DLL1

GO term: arterial endothelial cell differentiation
The process in which a relatively unspecialized endothelial cell acquires specialized features of an arterial endothelial cell, a thin flattened cell that lines the inside surfaces of arteries.
Identifier: GO:0060842
Parent terms: is a blood vessel endothelial cell differentiation
Child terms with annotated genes: arterial endothelial cell fate commitment (2)
